microRNA: cfa-miR-200a
Species: Canis lupus familiaris
Database: miRDB v6.0
Method: targets predicted by MirTarget, scored from 50 to 100; a score above 80 is most likely real

Predicted targets, score 80 to 90 (32):
AMMECR1, ARL13B, CCDC122, CCDC138, CNTNAP4, CTSV, ERG28, FGD4, HAPLN1, KLF6, KLHL5, LOC611915, MIER3, MRPL1, MYBPHL, NBEAL1, NEBL, NFIA, NR4A1, OSBPL8, OTUD7B, PDSS2, SEMA5A, ST6GALNAC3, STK17B,
TFEC, TMEM39A, TUBGCP5, USP27X, UTP3, ZBED8, ZBTB25

Predicted targets, score 90 to 100 (19):
ATAD2, ATP6V0A2, BEND6, C1H18orf54, CHD7, CRLF3, DARS2, EIF4ENIF1, IFT52, LOC100682968, NSG2, PLPP3, PPM1E, RANBP3, SGK1, SHPRH, WNK1, ZBTB8A, ZC3H12C

Transcript models since retired from RefSeq, score 80 or more (123):
XM_003431951, XM_003432014, XM_003432525, XM_003639531, XM_005615387, XM_005615388, XM_005615489, XM_005617404, XM_005618146, XM_005618147, XM_005618393, XM_005618628, XM_005618883, XM_005618884, XM_005618885, XM_005618886, XM_005619809, XM_005619810, XM_005619811, XM_005623953, XM_005624833, XM_005626014, XM_005626015, XM_005626080, XM_005626122,
XM_005627499, XM_005627906, XM_005628749, XM_005628750, XM_005628752, XM_005628756, XM_005629168, XM_005629169, XM_005629173, XM_005629338, XM_005629427, XM_005636470, XM_005636471, XM_005636472, XM_005636473, XM_005636676, XM_005636994, XM_005637356, XM_005639099, XM_005639340, XM_005639342, XM_005639343, XM_005639373, XM_005639671, XM_005640993,
XM_005640994, XM_014107977, XM_014107978, XM_014108245, XM_014108246, XM_014108325, XM_014108326, XM_014108327, XM_014108328, XM_014108329, XM_014108330, XM_014108331, XM_014108332, XM_014108333, XM_014108334, XM_014108335, XM_014108339, XM_014108340, XM_014108342, XM_014108345, XM_014108580, XM_014109250, XM_014109760, XM_014110029, XM_014110126,
XM_014110127, XM_014110282, XM_014110324, XM_014110327, XM_014110679, XM_014110766, XM_014110767, XM_014110768, XM_014110769, XM_014110770, XM_014111482, XM_014112235, XM_014112237, XM_014112288, XM_014112289, XM_014112770, XM_014113731, XM_014113732, XM_014113733, XM_014113734, XM_014113735, XM_014113736, XM_014114766, XM_014114767, XM_014114893,
XM_014115022, XM_014115478, XM_014115508, XM_014116187, XM_014116569, XM_014116665, XM_014117468, XM_014117469, XM_014117511, XM_014118166, XM_014118173, XM_014119153, XM_014119428, XM_014119429, XM_014119430, XM_014119431, XM_014119572, XM_014119573, XM_014119576, XM_014122048, XM_536310, XM_847294, XM_849306
